Organism: Mus musculus
Source: TFLink, small- and large-scale evidence (part 3 of 4)

Targets, continued:
Dglucy, Mfn1, Smndc1, Hrct1, Dyrk3, Pfkl, Lpp, F11r, Cpne8, Ppp1r3e, Hnrnph3, Elof1, Ferry3, Prss55, Pgp, Mfng, Arhgef18, Siglecg, Cdk7, Slmap, Rpap1, Wipf2, Atat1, Cited1, Rtl8b,
Fam110a, Prex1, Mrpl55, 4933408J17Rik, Tyw1, Zfp26, Zfhx4, Zfp101, Dnaaf19, Prkacb, Tmem69, Col27a1, Smc3, Galm, Fam219a, Gbp5, Apold1, Mlxip, Exosc2, Sc5d, Dpp8, Polm, Pycr3, Coxfa4, Rab7,
Plk3, Mettl5, Hfm1, Rps3, Pard3b, Copb1, Or2y11, 2810021J22Rik, Brd8, Sgms2, Slc38a1, Pcyt1a, Mtpn, Grhl3, Cdkl5, Kcne3, Drc8, Nrde2, Copg2, Nbas, Fam81a, Zfp526, Rtkn2, She, Dvl2,
Slc60a2b, Cbx5, Cacfd1, Mcts1, Pold1, Pcdh18, Ttll11, Cadm4, Mast1, Cpe, Scamp2, Krtcap2, Aatf, Senp7, Trip13, Sla, Man2b2, Cenatac, Utp15, Rtkn, Hoxa7, Trabd, Dnajc8, Galnt10, Serpina3f,
Iffo2, Adgrv1, Mxd4, Prima1, Trappc9, Fuca2, Lsm8, Rrp12, Mrps5, Kazald1, Mocs2, Polr3f, Ppp1r8, Slc41a3, Trav23, Sh3rf1, Pop1, Efnb3, Ssr3, Dgkz, Rhoq, Tmem170b, Smc2, Prpf18, Bdnf,
Aldoart2, Otud4, Prpf38b, Lig4, Tcea3, Ext1, Ugp2, Arap2, Eif2s2, Msantd3, Lcorl, Dad1, Atp13a1, Slc25a1, Dock10, Srd5a3, Chm, Nol10, Gm9978, Ccdc181, Brwd1, Hsdl1, Cox19, Shc4, Iffo1,
Zfand1, Epop, Alox12, Triap1, Slc7a1, Cuedc1, Ppp1r21, Brat1, Scnn1g, Mei4, Tbkbp1, Gpr85, Cracr2b, P4ha1, Rbm24, Myo1h, Lrp11, Vps8, Nucb2, Hcrtr1, Casp6, Ybx1, Cpne4, Gar1, Zfp444,
Kat5, Lmtk2, Fanca, Ndor1, Tcf7l2, Frs3, Abca17, Fscn1, Dzip1, Usp25, Tmem147, Il9r, Tubb2a, Emp1, Raet1e, Snrnp70, Ddb1, Ptprf, Armc5, Pacrg, Ing5, Gm42791, Snx21, Bptf, Dock3,
Vcan, Gm14410, Wnt5b, Zc3h12c, Zfp692, Stpg1, Taok1, Mfsd11, Rgl2, Raf1, Hpd, Snx6, Rfwd3, Tmem198b, Polr2f, Acot13, Rabgef1, Chd1, Mrpl54, Rab2a, Plagl2, Rora, Mras, Gm16253, Sparcl1,
Mc1r, Rusc2, Tspyl3, Sytl3, Tbc1d12, B3gnt2, Rab31, Uqcr10, Tgfbr2, Gng12, Garem2, Nomo1, Pctp, Ppp2r5c, Pcdh7, Slc61a1, Mafb, Prdx5, Drd1, Psen2, Adgra3, Pip4p2, Mast3, Rnf169, Dis3l,
Fscn3, Lgmn, Unc93b1, Tshz2, 2610021A01Rik, Stx4a, Fas, 1700020L13Rik, Vwa3b, Pacsin1, Tmem248, Ttf1, Ppp3cb, Wdcp, Trpc4ap, Map2, Agpat4, Rabggtb, Dmtn, Malt1, Asxl2, Nfe2l3, Snapin, Nuak2, Acot2,
Derl2, Lbr, Pink1, Sirt2, Fem1c, Fastkd1, Gm28036, Ramp1, Mrpl33, Hpcal1, Zfp410, Ttll4, Dus3l, Mpp2, Ap4m1, Timm9, Las1l, Scml4, Entrep3, Atxn7l3b, Rhbdl2, Wsb1, Rpl18a, H2ax, Uchl1,
Xpo7, Cand2, Sema3f, Irgm2, Rasgef1a, St3gal3, Flnb, Il5, Gpatch2, Pik3ca, Ahdc1, Mctp1, Rnf145, H2-T10, Spidr, Glrx, Acaca, Zfp664, Ndufv3, Ppp2ca, Ypel3, Adamtsl5, Sntb2, Rgs12, Eme2,
Ino80b, Per1, Bsn, Phf1, Tfeb, Guf1, Zfp184, Ntng2, Taf6l, Fam162a, Slc16a3, Phf2, Cacna1c, Prkci, Ankrd40, Agtrap, Mrpl12, Sit1, Atp5me, Lhfpl6, Fastkd5, Bud23, Rhog, Ptges3, Ppm1g,
Cisd1, Tfrc, Epm2a, Add3, Thumpd1, Cfap300, Spn, Batf3, Ipcef1, Taok3, Kif5c, Spry4, Btrc, Ccdc69, Tmem120a, Heatr6, Tprn, Mrps34, Noxa1, Zfp141, B3gnt3, Rcn1, Themis2, Ipo9, Fank1,
Kdm7a, Ogfod3, Ccdc59, Acaa1a, Cd1d1, Eif4a3, Mtmr4, Polr2c, Fgr, Oxsm, Nubp2, Zfp811, Pdhb, Gramd1a, Maoa, Trpv1, Itk, Rab43, Atp8b3, Wdr54, L3hypdh, Tmem260, Kdm5b, Rgl3, Rpp14,
Sfr1, Apcdd1, Peg10, Tmem44, Lrrc46, Nudt17, St14, Mia3, Moap1, Nfil3, Lgi2, Zfp438, Inpp5a, Tgfb1, Klrg2, Drc4, Chmp1b2, Lif, Srrd, Ddx55, Oxld1, Htr7, Gulo, Foxo1, Dnah7a,
Acbd6, Vgf, Eloc, Klhl23, Trim39, Relb, Akr1c19, Gm43552, Xxylt1, Nhlrc1, Pth1r, Edc3, Napb, H2-Ob, Trgv2, Ccl4, Irs3, Ahnak, Vti1a, Dnajc5b, Cdk5r1, Wdr62, Naglu, Rbm15, Dnase1l1,
Wdr6, Brpf3, Snx25, Dhx40, Wdr90, Rpl24, Scml2, Adgrg1, Dner, Pdzd2, Prodh, Robo1, Abi3, Hes1, Rapgef2, Rab5b, Itgal, Plscr2, Vps51, Nup155, Dhrs11, Hmbs, Ica1, Rfx2, Yipf5,
Ccnd3, Tmem266, Tssk6, Spred1, Chdh, Rnf149, Slc9a4, Pom121, Ifi209, Bach2, Pros1, Disp1, Cep112, Stx18, Tex9, Chd7, Pms2, Ttc28, Bphl, Slc38a2, Kiaa0100, Ccdc180, Mdk, Tbc1d19, Mef2d,
Tuba4a, Cpt2, Rpp21, Papolg, Ntn5, Shank3, Stk11, Pan2, Rhbdd1, Klf7, Txk, Mbd5, Ank3, Impa2, Kcnj5, Zfp521, Cd180, Xylt1, Spr, Gpr141, Orc2, Cbx2, Slu7, Rnf19b, Ahctf1,
Zw10, Gstcd, Tmem132b, Spmip7, Atp6v1h, Pmvk, Mplkip, Paxx, Usf1, Vps9d1, Ncapd2, Efna2, Nudt9, Sugct, Map3k2, Aipl1, Fbxo7, Prkar2a, Nrxn3, Brcc3, Rbm12b1, Slc17a9, Hrk, Dlc1, Cirsr,
Gmpr, Elf4, Spg7, Trit1, Cmtr1, Gmfg, Gm26938, Btn2a2, Lpin2, Dlx4, Fndc11, Rnf212, Ndufaf4, Ptgs1, Ift80, B3galt6, Brdt, Ifnar2, Ppid, Afdn, Slc38a6, Lysmd2, Gm8206, Krt222, Actc1,
Rtn4r, BC035044, Csrp2, Rps6ka3, Elob, Zfp691, Sf3b3, Nxt2, Igsf9b, Ing3, Strn4, Bzw2, Rccd1, Lima1, Myl12b, Adprhl1, Rnaseh2c, Bend3, Zbtb45, Ccdc148, Pan3, Zfp786, Psmb6, Bzw1, Cyb5d1,
Cdkn1c, Prkch, Ipo11, Kctd19, Fam174b, Med12l, Cd96, Ark2c, Alpk2, Slc39a8, Lgr6, Ahcyl1, Macroh2a1, Eps15l1, Safb2, Pqbp1, Or10aa1, Gm10428, Hip1r, Kcnk6, Mogat1, Nup50, Nusap1, Nprl3, Brd7,
Slc43a3, Mrpl30, Spcs3, Lrp10, Tbrg4, Ap3m2, Gstm7, Tdrd1, Park7, Ptpn18, Gm3086, Exosc3, Zfp637, Tbl1xr1, Ccdc66, Ifit3, Fgfrl1, Pptc7, Rab26, Oscp1, Chtop, Dcun1d4, Gja3, Lrrc14b, Atad2b,
Iars1, Irx1, Dgke, Emilin2, Cadm2, Tspan5, Camkv, Samd7, Sppl2b, Ttll13, Nek2, Ap1s3, Gm20696, Klf10, Sptb, Bach1, Ephx4, Tnni2, Ptprm, Gxylt2, Tmem62, Ercc1, Txndc11, Zfp874b, Trav15-1-dv6-1,
Tut1, Gpc6, Wnk1, Gpha2, Zfp1008, Prss32, Immp1l, Ada, Nek9, Cd151, Pdcd2l, Cep170, Srrm1, Dhx57, Sf3b1, Hspa14, Ctsb, Fgd5, Med28, Pfdn1, Zfp820, Gcsh, Smap2, Prl6a1, Klhdc8b,
Tomm22, Klra7, Cmss1, Sox9, Sephs1, Fhdc1, Mcm4, Arl10, Tbc1d16, Lmo7, Golm2, Kcnh6, Frmpd1, Med9, Macf1, Zbtb20, Ndufc2, Fndc3a, Bltp1, Kcnab2, Ntrk3, Fam120c, Msh5, B3gat2, Gm527,
Mrps9, Cirbp, Zbtb2, Mast4, C1rl, Dok7, Clasp2, Ssu72, Klrb1c, Per2, Poglut3, Rnmt, Cd82, Rnf114, Dars1, Ebna1bp2, Zbtb24, Gab1, Bora, Nme5, Kif26b, Cap2, Zcchc3, Hsh2d, Dcxr,
Eddm13, Arcn1, Entrep2, Gnl2, Tead3, Naprt, Duox2, Tmem64, Pttg1ip, Fam241a, Esf1, Fancg, Plcb1, Trpc4, Ccdc107, Atxn2l, Relt, Trbv20, Zfp68, Fam149a, Icam1, Ogfrl1, Polr2j, Hsd11b2, Efcab9,
Gspt1, Tecpr2, Slc2a9, Cfap57, Hddc3, Zfand6, Zfp277, Tmem120b, Elovl6, Ccdc127, Bcl6, Alkbh5, Nlrp3, Rps6ka5, Cetn4, Prpf40a, Tbc1d10b, Poll, Cebpb, Pcdhb5, Trgv3, Igkv4-81, Zfp367, Uggt2, Cryba2,
Rps6kc1, Micos10, Fstl1, Hsd17b10, Pgm2, Plpp1, Btf3l4, Osbp2, U2af1, Scart2, Zfp558, Ror1, Phykpl, Gbf1, Sack1h, Trub2, Bysl, Idh3a, Dmrt2, Mark1, Tedc2, Twsg1, Rhebl1, Ptrh2, Mcfd2,
Syap1, H2-T13, Ttc21a, Trim25, Zbtb7a, Ifit1bl2, Ppara, Cmtr2, Tafa3, Commd4, Mgst1, Pdxdc1, Mrgpre, Polr3h, Jade3, Sf3b2, Stk10, Dazap1, Dock8, Anapc13, Amz2, Zfp949, Rbm42, P2ry10, Pdhx,
Sh2b1, Top1, Sp1, Eef1e1, Prr14, Lclat1, Sqstm1, Cyp4v3, Sh3glb2, St6gal1, Slc22a21, Eif4e2, Stt3a, C1qtnf1, Marchf9, Aqp11, Heca, Uck1, Dgki, Ercc5, Cops7a, Patl1, Yme1l1, Bcl2l13, Ube2q1,
Tsnaxip1, Minpp1, Taz, Ap3m1, Des, Ighv10-3, Aurkaip1, Ttc39b, Lin7c, Nup42, H2ac25, Cipc, Eno2, Ccpg1, Auh, Tnfrsf11b, Parp10, Adh5, Fkbp14, Xaf1, Psmb3, Rwdd2a, C1galt1c1, Amacr, Zfp212,
Ogdhl, Higd2a, Uggt1, Fanci, Ldlrad4, Thpo, Fbxl4, Hnrnpa1, Pak4, Ppp2r2d, Rex1bd, Slc25a23, Ppcdc, Tmem167, Pla2g12a, H2-Eb2, Srek1ip1, Chst5, Shprh, Jph3, Rnh1, Keap1, Gas2, Kalrn, Zfp954,
Gm3604, Usp5, Ccdc51, Atp5f1b, Lypd6, Nubp1, Chst10, Bcl7c, Usp48, Fat4, Tomm7, Rell1, Gins4, Tunar, Cops8, Baiap2l2, H2-T22, Dennd6a, Nes, Rapgef3, Cebpd, Lsm14a, Cntnap2, Aknad1, Zp3r,
Vipr1, Myo1a, Lrrc63, Foxj2, Epg5, Neurog1, Ccn5, Septin7, Zfp322a, Acacb, Eif3f, Ubn1, Rab3gap1, Hid1, Exosc4, Galnt2, Cog8, Rad23a, Igsf9, Borcs7, Nbea, Zc3h12d, Ctss, Dynlt1, Arx,
Ilf3, Kif24, Ebf1, Sptlc2, Homer3, Plcb4, Socs3, Angpt1, Phf7, Iigp1c, Lig1, Phkb, Commd2, Cmc4, Arhgef25, Cyp4f18, Dtnb, Gsr, Adgra1, Ecsit, Cdkl2, Tesk2, Ifnar1, Rab40b, Odad4,
Rps7, Gm5111, Mturn, Josd1, 5730522E02Rik, Anapc10, Sh3tc1, Edf1, Ltb, Cib1, Mrpl18, Rfxap, Abtb2, Fetub, Coq10b, Gpr108, Spata13, Hck, Itgb8, Rad51ap2, Col1a1, Scin, Naxe, Il7, Ginm1,
Prkab2, Metap1, Atrn, Sbno2, Efna4, Lsm1, Prdx6, Arid4a, Col16a1, Kyat1, Foxk1, Junb, Slc29a1, Mreg, Kcnc1, Mark2, Tmem232, Rps12, Ifi206, Dclre1c, Ccdc71l, Anapc2, Dhfr, Gdf1, Thbs1,
Mthfr, Bicdl2, Cct4, L2hgdh, Pdk1, Rcan3, Ndrg2, Or8g19, Ltv1, Setd1b, Txlnb, Esco2, Tmem67, Zbtb17, Sde2, Slc7a2, Pih1d2, Mthfd1, Zfp672, Flrt1, Wdr12, Hmgb1, Pcdhb16, Dnase1l3, Atp11b,
Cyp27a1, Nynrin, Tomm40l, Notum, Pcnx4, Selenot, Dph2, Wrn, Adgrl3, Xrcc4, Cnr2, N4bp2l1, Zfand2a, Traf3, Cerk, Epha1, Zc3h11a, Gsto1, Lig3, Stat3, Nop14, Stil, Sult2b1, Dock7, Rnf217,
Dnajc6, Tfap2e, Trip12, Tut4, Spice1, Cdc42ep4, Gcn1, Tpd52l2, Smagp, Cttnbp2nl, Tmed9, Tpgs2, Atp5pf, C8g, Tpm2, Shisa5, Zmat3, Slc7a4, Polr2g, Lrsam1, Pxk, Cul1, Fpgs, Cdc25b, Pmf1,
Myh11, Igkv2-109, Dnm1, Map4k2, Csnk1e, Kif3b, Ankrd37, Zdhhc14, Ctnnd1, Rnf40, Ap4s1, Polq, Lrwd1, Dhrs7b, Chd3, Sfi1, Entr1, Lhpp, Klra1, Mob2, Cnpy2, Myo9a, Naa60, Inhca, Ndnf,
Epha2, Gng5, Paqr5, Rab27a, Abcf3, Stap2, Tha1, Zfp944, Armcx2, Rarres1, Ccnh, Ddx25, Trav5-1, Ccdc57, Mtm1, Prdm11, Zfp93, Plpp6, Brms1, Ube2i, Gm5447, Pwwp3a, Srp72, Pdcl3, Pycr1,
Zfp282, Misp3, Stx3, Zfyve21, Gpr22, Acad8, Apoc2, Atg12, Lamtor3, Ankrd16, Ripk4, Xtbd1, Ak3, Lmbr1l, Ddx21, Cpeb2, Wapl, Fkbp3, Skic3, Styk1, Vrk3, Timm13, Unc13d, Osbpl9, Ppp6c,
Tmem71, Zfp335, Sh2d3c, Ren1, Nrxn1, Gli2, Zbtb21, Jaml, Aldh16a1, Snx10, Tcp1, Fer1l6, Rbm6, Itih1, Ptprj, Cpt1a, Rasgrp3, Smim3, Mdga1, Jak2, Ift172, Rpl38, H3-3a, Zcchc24, Ranbp1,
Srsf10, Lmf1, Cip2a, Arpc3, Zfp551, Nme2, Tnni1, Plcb3, Adap1, Prkn, Orc4, Pcdhb17, Plxnd1, Rbm25, Rdh11, Ofcc1, Myo1g, Wfs1, Klf16, Cul5, Sptan1, Fv1, Atg7, Sh3bgr, Nat2,
Tcirg1, Dock2, Amotl2, Zfp683, Hs3st3b1, Mtif3, Rnf111, Lyset, Ssbp1, Gprasp3, Atf3, Bub1b, Rsad1, Tas2r41, Vps16, Ndufs6, Med16, Ptch1, Ier2, Vim, Nradd, C1rb, Mapk3, Trpm1, Rps16,
Dusp22, 4930519P11Rik, Ablim2, Herc3, Elf1, Ciapin1, Trappc1, Nasp, Ranbp17, Amn1, Nsmce3, Acsbg1, Cdk5, Prpf8, Trappc10, Nat8f4, Cbln3, Irak4, Tbc1d8, Stk38, Mosmo, Odf2l, Gm10717, Cnot8, Spata2,
Peli3, Nop58, Vcf2, Dot1l, Tmem14a, Syt16, Serpinb6b, Ppa1, Taf1d, Cav2, Traf2, Glt6d2, R3hdm4, Cxcr5, Brf1, Slamf6, AI987944, Bank1, Klhl32, Cab39l, Smpdl3b, Agk, Hexb, Bbs4, Pitpnc1,
Matk, Dst, Nthl1, Jkamp, Pinx1, Flnc, Smad1, Phyhd1, Ubxn7, Tbx20, Ppp1r14a, Ptp4a1, Pdcd11, Rabl6, Ccdc186, Gja1, Zfp777, Pdzk1, Slc9a2, Kif2a, Ppp1r3f, Pabpc1, Stra8, Rpl11, Prr5l,
Mrpl17, Eya1, Shf, Ece2, Mycbp, Ebag9, Kctd13, Hoga1, Itga6, 1700102P08Rik, Tdp2, Dact1, Fcho1, Ubc, B3galnt2, Rnasek, Rbm22, Tecr, Ccdc174, Fam32a, Pcif1, Msmo1, Lrrc75b, Cenpb, Ccdc162,
Pcbp1, Slc9a5, Slc38a4, Mrpl43, Top2b, Riox2, Wipf3, Atxn7l3, Slc35h1, Mtrf1, Nudt13, Dpf2, Mterf1a, Nelfcd, Dnajb14, Tjp1, Chchd6, Bbof1, Armc2, Lrp3, Ndufa11, Wwp1, Dok4, Sgms1, Lyst,
Wrnip1, Spag16, Mkks, Hgh1, Dnajc24, Prodh2, Slx9, Nck2, Dab2ip, Nup153, Socs5, E030030I06Rik, Sptlc1, Tecpr1, Lst1, Anapc16, Tmem167b, Ncf1, Ogt, Mmp16, Gda, Kif26a, Hbs1l, Apaf1, Edem1,
Ppard, Slc39a10, Yap1, Stard8, Frmd6, Bok, Zfp940, Ipo8, Glrx3, Cimap3, Tsr2, Cnot7, Tle2, Thap4, Skil, Fnbp4, Dzip3, Tdrp, Cbx4, Erich2, Slc39a11, Emid1, Eif2s3x, Rps27a, Cnih3,
Crlf2, Tmem208, Fosb, Rab7b, Rbm26, Slc41a2, Rpgrip1l, Sidt1, Zdhhc1, Zfp266, Chaf1a, Slc30a9, Taf8, Zfp286, Cbfb, Hoxa2, D630039A03Rik, Slfn8, Rps18, Akap7, Zfp106, Rab32, Zcrb1, Rasl12, Chaf1b,
Spata20, Chpf2, Pex11g, Chmp4c, Alyref, Fcsk, Neu3, BC051142, Trmt1, Yipf4, Mrps35, Hspa13, Higd1a, Tbc1d23, Zfp28, Ofd1, Sptbn1, Dusp18, Tmem87b, Khk, Far1, Cyth2, Recql5, Sytl1, Thbs2,
Tspear, Wls, Atg9b, Btbd7, Gata6, Fbxo45, Lman1, Ttc41, Slc22a23, Tet3, Rbm12, Glud1, Dcaf5, Gpbp1l1, Gpsm3, Dram1, Tpgs1, Lyar, Oit3, Tmc6, Ubtd2, Eef1b2, Poc1b, Rtn4ip1, Tysnd1,
Ppil4, Myrf, Itgb5, Rmnd1, Nfatc2ip, Esm1, Zc3h4, Gnas, Tmem161b, Prr3, Ncoa6, Gjc1, Emc3, Atp2c2, Timcc, Rbl2, Pkp2, Faf1, Sun2, Lrp5, Edaradd, A630095N17Rik, Slc27a3, Daam1, Grtp1,
Vcpip1, S1pr2, Sdhaf2, Lrrc10b, Atp5f1d, Trim30d, Grip1, P4ha3, Chd5, Polr1g, Rgmb, Zbed3, Igf2bp1, Apc, Spata3, Gstp1, Gdf5, Lhx2, Mgmt, Nr2f1, Ifngr2, Itsn2, Pgap3, Aph1b, Dpysl3,
Efnb2, Nufip1, Coa6, Sgsm3, Paip2b, Ppt2, Cebpz, Tomm20l, Smc6, Mtdh, Mex3b, Tesmin, Htra1, Tinagl1, Clcn3, Scrn2, Acsl6, Cept1, Dstn, Zfp382, Slc16a1, Fam193a, Npr1, Lrrc27, Erp29,
Sybu, Hyal2, Rab11fip5, Atf7ip2, Nucks1, Csnk1g2, Zfp787, Ercc2, Cd93, Gcdh, Gm10644, Snrpa, Rbm4b, 2700049A03Rik, Sgk3, Cdhr18, Atp6v0a4, Pex5l, Anxa5, Disp2, Ankrd24, Gamt, Gk, Lhfpl7, Zfat,
Naa16, Sbk1, Dcps, Bin2, Eipr1, Slc17a5, Serp1, Sec63, Cpeb4, Ccdc136, Rabep1, Ube3a, Pmm1, Prag1, Serpinb1a, Cers5, Rrad, Trav13-5, Hnrnpl, Ndufa10, Ubald2, Prkar2b, Mios, Zic4, Agpat5,
Cdr2, Zfp418, Msh6, Vapa, Chic2, Dnm3, Crem, Sfxn1, Ift25, Hsf1, Cmtm7, Coprs, Tnip3, Ccdc85b, Gm10719, Srp68, Cdc16, Mmp11, Erap1, Sirt1, Fbxo3, Hbq1b, Zfp62, Zfp606, Prepl,
Trmt2b, Tnfsf11, Inpp1, Copa, Ttc4, Gm20708, Nkapd1, Cox14, Pttg1, Rnf113a1, Sash3, Chchd2l2, Sec11c, Helb, Svbp, Snap91, Aars2, Kif20b, Rtf2, Mettl9, Zcchc18, Slc72a1, Syde2, Dzip1l, Kctd20,
Gas1, Eef2kmt, Ywhaz, Ggn, Dock11, Pafah1b1, Ska3, Msc, Znhit1, Heg1, Asnsd1, Tle4, Tinf2, Hectd1, Zfp41, Epha3, Syngr1, Dmxl1, Mllt1, Smo, Spns3, Ddi2, Kctd12, Tnrc6c, Mlx,
Apobec1, Gng10, Mapk9, Tprg1l, Gna14, Crlf3, Sash1, Prn, Hexd, Usp29, Carmil3, Tbc1d15, Strbp, Zfp938, Exoc6b, Ankra2, Eif4h, Cyp4f13, Lrrc28, Pmpcb, Btbd9, Nt5c2, Bcl2l2, Acadl, Pex19,
Nudcd2, Btnl10, Ccl25, Grid1, Rigi, Mgst2, BC034090, Nrdc, Ccdc179, Zfp296, Penk, Rnf24, Zc3hc1, Prim1, Rars2, Gpr176, Stoml1, Lman2, Uhrf1, Id2, Lrrk1, Zscan26, Pfdn4, Phax, Pfkp,
Misp, Fbln5, Spsb1, Pdk4, Osmr, Atp6v0a2, Nfix, Kin, Abl1, Acy3, Lsp1, Dnai2, Cdon, Tmem191, Mospd1, Fbxl19, Itpa, Hmgn5, Rilpl1, Nsa2, Gnptab, Arhgap22, Tstd2, Tnfsfm13, Sec24a,
Epdr1, Eci1, Rhbdd3, Emc9, Chst2, Anxa7, Sptssa, Gpi1, Phyh, Zdhhc13, Shisa4, Defb43, Hdac6, Ccdc30, Zfp1006, Shroom3, Ltn1, P3h3, Fbf1, Barhl1, Cfap61, Ccdc9, Ppp1r12b, Ssbp3, Azi2,
Aldh1a2, Kdr, Rps14, Cep126, Pex13, Zmynd11, Ccdc192, Gmppa, Ube2c, Tomm34, Bckdk, Gm37988, Copz2, Egr3, Acat2, Crocc, Zfp579, Dtnbp1, Hmgb2, Arhgap4, Fbxo24, Gm21974, Kcnk3, Adamtsl4, Npepl1,
Ssr2, Gpr153, Caly, Tspan6, Echdc2, Plekha6, Coq2, Psmb8, Inpp5k, Cgas, Rpl22, Tmem259, Rcn2, Polb, Vegfc, Dus1l, Etfrf1, Mcm6, Uqcrb, Tagln3, Arl5c, B4galt2, Ipo7, Tcf12, Lypd6b,
Zfand2b, Alpl, Esr2, Hspa1a, Tsc22d3, Larp4b, Myg1, Rab3ip, Pgs1, Ehf, Elp5, Gmfb, Os9, Mtnr1a, Donson, Lamb2, Rps19bp1, Iqsec1, Mtmr3, Cln5, Zswim6, Hace1, Sertad2, Rpl22l1, Manba,
Rbm38, Sdr39u1, Mettl4, Gm42878, Usp53, Nup214, Secisbp2l, Stk26, Faf2, Zscan12, Mrpl22, Frem2, Rnf31, Zfyve19, Evi5, Clcn2, Tgif2, Pla2g4e, Tmem150b, Atosb, Vash2, Tmed6, Glt8d1, Ssrp1, Usp40,
Trgv7, Hbp1, Epb41l5, Irf2bp1, Slc2a4, Usp35, Fbxl18, Zfp607b, Fbxl13, Pbx1, Ppp2r2a, Hmox2, Htr1b, Foxo3, Pgk1, Rtf1, Brix1, Klhdc4, Prdm5, Fdps, Rnase4, Spats2l, Dcun1d3, Oaz1, Cavin1,
Vcp, Tlr1, Asb4, Selenok, Zfpm1, Gpr157, Zfp773, Impa1, E2f2, Klhl36, Simc1, Rcsd1, Gmeb2, Ric8a, Mthfd2, Anapc5, Mrpl13, Bcl2l15, Kmt2e, Sqle, Thoc7, Htra2, Slc6a8, Lmna, Gzf1,
Cfap184, Trav12-1, Glb1, Supt3, Diaph1, Dync2h1, Map3k7, Khnyn, Zfand3, Eif4a1, Chchd2, Nsmaf, Ndfip2, Zfp935, Lhx8, Oacyl, Araf, Ptgfrn, Sh3bp1, Rrm1, Clasp1, H2ac18, Glp1r, Cenpu, Cx3cr1,
Asic1, H2bc9, Camk2d, Gdpd1, Myo6, Rell2, Serpinb9, Dhx34, Acot11, Qrsl1, Steap1, Rhof, Nebl, Cr2, Lrrc74b, Shc1, Ms4a4c, Hyou1, Cysltr2, Osgepl1, Nek8, Lin54, Banp, Rpusd4, Zfp566,
Ap5b1, Tprkb, Gatd3a, Zswim4, Nsmce2, Dcaf15, Rps27l, Zfp865, Mblac2, Cdc7, Rabgap1l, Rfx1, Hey2, Ajuba, Tex2, Ctnnal1, Myef2, Kras, Mfsd2b, Creb3l1, Smarcc2, Zfp950, Mfge8, Peg3, C3,
Gulp1, Cabyr, Slc8a2, Sh3gl3, Ddx24, Nptn, Ifng, Asic4, Tpm1, Efhd1, Cst7, Rcc1l, Hk2, Pfkm, Rprd1a, Sv2a, C1ql2, Trip10, Ska1, Cux2, Lca5l, Atf7, Gab2, Acot9, Nos1ap,
Lyrm9, Stap1, Nap1l4, Mkrn3, Hdgfl3, Hfe, Enthd1, Fbxo28, St18, Slc25a19, Ccdc163, Tnks, Clock, Ormdl3, Nopchap1, Adamts20, Map4, Polr3gl, Uimc1, Sema4f, Ddx54, Mast2, Ltbp1, Gnptg, Man2b1,
Sema3c, Psma6, Ighj1, Brme1, Rnd3, Elk4, Eno1, Dicer1, Otud1, Mea1, Actr3b, Stxbp4, Stard9, Arhgap10, Commd1b, Mrpl2, Crhr1, Pet117, Pou3f3, Enox1, Stxbp6, Ankrd13b, Kcnb1, Cd47, Eps8l1,
Gemin7, Ctnnbip1, Prox2, Btla, Snupn, Copz1, Adgrl1, Rhbg, Nudt4, Kcnab1, 1700056E22Rik, Nipbl, Mob1a, Pllp, Hormad2, Crtam, Med21, Cep135, Slc26a2, Tsr1, Tdg, Stk24, Apmap, Zfp839, Clec2l,
Cfap46, Mcpt8, Rpl27, Pak1ip1, Chn1, Bclaf1, Cfap20, Phkg2, Kif13a, Rictor, Wdr24, Cd5, Wdr75, Tcf7, Kbtbd7, Ankrd28, Rac2, Rundc1, Etv5, Nfkbib, Aamp, Il16, Mrpl35, Slc27a6, Hmgcs2,
Msl3, Ryr1, Rundc3b, Strn3, Nqo2, Smim26, Dll1, Wnt6, Pigv, Pdzrn3, Poglut1, Vasn, Rbbp5, Smcr8, Naip5, Cxcl16, Ubiad1, Aldoa, Zfp961, Col15a1, Epb41l4a, Rad54l2, Smim14, Fbxo21, Zfp287,
Meaf6, Igkv15-103, Usp27x, Zfp30, Prrg1, Nfic, Smc5, Prss48, Dtna, Akr1c18, Atn1, Trmt112, Tmem79, Dgka, Cnep1r1, Trav12-2, Zfp704, Ggt1, Zfp91, Arhgap31, Sstr2, Ncdn, Rpl31, Hjurp, Cbx6,
Gdap2, H2-Oa, Ccne2, Pepf, Mettl28, Amigo2, Armc12, Phf20, Coa5, Adamts9, Tnfrsf14, Il6ra, Vps4a, Sbf2, Zbtb8os, St6galnac3, Slc75a1, Vps18, Dmrtc2, Atp5f1a, Tmem63a, Klhl7, Cers2, Dsg2, Smim40,
Ngly1, Tnr, Dedd, Cd63, Ddah1, Zc3h14, Ccdc8, Zfp35, Pabpc6, Aprt, Fbxl16, Cap1, Il20ra, Foxr1, Abtb1, Sema4c, Zbtb16, Catsper4, Camk4, Syt12, Zfp429, Grhl1, Zfp384, E2f6, Smim33,
Mtnd6, Ifi208, Gbp11, Rfx4, Nme4, Rlim, Skic8, Mpdu1, Ilrun, Traf5, Kdm6a, Ghdc, Caprin2, Ankrd46, Safb, Ube2l6, Gch1, Jpt2, Abca16, Spon2, Cep97, Foxc1, Plekha1, Cdkn2c, Sipa1l3,
Cs, Tmbim6, Asl, E2f3, Lama1, Efcab7, Gjc2, Mlycd, Tmem164, Plpp2, R3hdm2, Adnp2, Mavs, Spring1, Rpgrip1, Orm3, Sbf1, Dtx2, Chst8, Gpn2, Pank3, Ank2, Lats1, Or11m3, Med6,
Ppp1r3b, Mims2, Polr2h, Scrn1, Prelid2, Snx13, Naa38, Irgq, Cdk8, Rps5, Gnl3l, Ddhd2, Acot4, Slc13a1, Rasal3, Ctdsp2, Utp3, Trpc6, Ube2l3, Eif2a, Tmigd3, Arf1, Ankhd1, Chordc1, Hsd3b7,
Fkbp1b, Srcin1, Gmeb1, Ociad2, Zfp790, Septin10, Eya3, Nckap5, Ttll9, Pum3, Ctns, Ccng1, Airim, Adcy2, Calhm5, Dhodh, B3galt5, Gm9958, Zfp182, Sack1f, Ppp1ca, Ggact, Gm19426, Hmgb3, Nfat5,
Zfp423, Fam72a, Rnf135, Mief2, Pcdhga2, Ripk1, Il17re, Txnip, Tpmt, Vmp1, Dnaaf11, Rnf44, Cfap251, Rps19, Wdr13, Dnaaf6, Plekhb2, Grifin, Prickle2, Xylb, Adck2, Slc44a3, Zfpl1, Znhit6, Treml4,
Slc25a30, Mus81, Fam13b, Azin1, Mindy4, Rab24, Hexa, Coro1b, Rbm18, Exoc5, Kank4, Cpm, Lsm3, Zfp157, Snx5, Slc25a4, Cdt1, Slc7a8, Sat1, Oas1f, Hsd17b12, Ctu1, Fh1, Lrguk, Coq5,
Smad7, Per3, Mrps31, Oxct1, Slc25a35, Itfg2, Ctsz, Tjp3, Decr1, Ddias, Eif4b, Mtcl2, Mprip, Kmt2b, Ago1, Armc10, Macrod2, Prdm4, Bola2, Nkx1-2, Rin3, Rrh, Cnpy1, Eloa, Amigo3,
Cx3cl1, Zbtb6, Klhl26, Drc2, Bnc2, Tm9sf3, Slc45a4, Tmem130, Palm, Gm10778, Madcam1, Igf2r, Egr2, Capn5, Vwa8, Ddx51, Ddx20, Rpl36a, Dlx2, Ttc33, Snta1, Skic2, Hip1, Tasor2, Celf2,
Nr2c2, Matcap1, Col6a2, Sesn2, Atxn7, Dnajb6, Dusp8, Pard3, Adamts4, Fbxl7, Slc18a1, Dennd11, Mthfd2l, Tmem38a, Tm9sf2, Pfn3, Cd244a, Ufsp2, St8sia3, Gusb, Bloc1s5, Obsl1, Tmed2, Abi2, Shld1,
Ubxn10, Sanbr, Cracr2a, Zfp846, Epha5, Tspan1, Rhot1, Ppp2r1a, Metap2, Sec14l2, Synj2, Bloc1s3, Pde4a, Yars2, Metrn, Cmtm8, Rest, Spz1, Nfam1, Ap5m1, Emc6, Lrrc58, Zfp948, Bmf, Mrps24,
Spdye4b, Zc3h7a, Mpdz, Cox8a, Smim30, Slc48a1, Mrpl28, Hmgcs1, Eif4g2, Arl1, Gm5468, Xrcc6, Hccs, Tmem178, Slc12a7, Tle1, Prlr, Elf5, Arhgef9, Spop, Gna13, Jpt1, Pla2g6, Prpf40b, Kdm8,
Dpy30, Gstk1, Cox17, Fbxl8, Hspb2, Cxxc5, Selplg, Ralgps1, Espl1, Pdlim4, Gm43302, Letm2, Prok1, Blm, Sertad1, Rpl41, Ube2j2, Cd3g, Pard6a, Hdhd3, Dnaaf5, Pkn3, Vopp1, Rnf168, Slc46a3,
Ntn1, Cystm1, Ampd2, Ift88, Inka1, Sapcd2, Qrich1, Scg3, Fam187b, Usp32, Acer3, Tmem231, Qrfp, Slco2a1, Plekhg2, Scyl2, Sh3bp4, Slc29a4, Rab3c, Nup54, H2ac20, Sumf1, Nhsl2, Gabrr2, L3mbtl2,
Ulk4, Ifngr1, Ramacl, Pde8a, Rnf183, Slc43a1, Dynll1, Dlat, Ppia, Tmem19, Comt, Mvb12a, Rnf139, Trav8d-2, Cand1, Dbndd1, Mrpl46, Ism2, Dmac1, Babam2, Xrcc2, Il1rl1, Shkbp1, Klhdc10, Hmgn1,
Il13, Dcun1d5, Farp2, Gm10964, Kdg4, Tas1r1, Cavin4, Zscan10, Kctd2, Lax1, Eif2b5, Treml2, Slc5a6, Ice1, Npff, Sh3d19, Phlda3, Afp, Xrn2, Wdfy1, Tmem237, Gsta1, Tmx2, Rufy3, Chac1,
Baiap3, Rnf7l, LTO1, Gnaq, Atad5, Tulp3, Macrod1, Creb3, Rexo5, Slc25a27, Tiprl, Thsd7b, Stx12, Rbm39, Sgo1, Apln, Hoxc8, Bbs5, Fbxw2, Cdca3, Kif1c, Mzf1, Hdac8, Tmem253, Snd1,
N4bp3, Dipk1a, Stam2, Dcaf4, Itfg1, Ss18l1, Vma12, Alox8, Idnk, Emg1, Pard6b, Capns1, Drg2, Acox3, Kansl3, Tuba1b, Chst15, Fgf18, Tdrd5, Fam98a, H2bw2, Dazap2, Pelo, Snapc5, Krt80,
Cntln, Dcun1d2, Tm9sf1, Ttc13, Trbv13-3, Noazfp, Cenph, B4galt3, Meiob, Smim8, Hspbap1, Btc, Stard7, Lpxn, Mmaa, Dio2, Klk10, Mgat1, Senp8, Scara5, Malsu1, Pgbd1, Syk, Cchcr1, Rnf215,
Mlec, Ptprcap, Pigh, Bltp3b, Zmynd19, Napa, Gpx4, Trp53, Isl1, Gimap8, Ppih, Frrs1, Dsel, Znhit2, Trdv5, Nagpa, Igkv9-124, Fzd3, Tnpo3, Wdr82, Eri1, Tmem40, Sod1, Rab39a, Ctdspl,
Snx16, Tex13c2, Zbtb39, Ptprd, Trav13n-4, Maea, Grhpr, Cldn12, Prkaa1, Tmed3, Rps28, Zp1, Gkap1, Als2cl, Marcksl1, Nid2, Bcap31, Ltf, Ccnj, Col10a1, Large1, Irf1, Cdc45, Eps15, Crxos,
Odc1, Nelfe, Acot1, Mccc1, Ccdc6, Bcl2l12, Tmeff2, Wdr43, Cacna1s, Ero1a, Ankrd26, Tcp11l2, Cers1, Disp3, Gatd1, Zfp268, Pde4b, Sem1, Nphp3, Lmo4, Fbxo41, Acss1, Nop56, Lrrc4, Emc1,
Slc25a24, Atp5mc1, Nat10, Lrrc45, Mcub, Plscr3, Syp, Naa40, Nod2, Nsfl1c, Ccdc40, Rnpepl1, Crcp, Trpm8, Zfp109, Midn, Rab15, Ddx42, Jag2, Ttc29, Cp, Nhlrc3, Zfp408, Faxc, Rngtt,
Epb41, Il17ra, Trgv6, Zfp882, Spdl1, Ak8, Pdcl, Gadd45a, Ywhae, Spast, Ypel5, Itpk1, Ing1, Tmem9b, Adprh, Tmem214, Slc1a2, Ndufs4, Pygm, Trav18, Siah1a, Dcst1, Qtrt2, Mccc2, Txn2,
Sdhaf3, Ttyh3, Trappc3, Pecr, Srms, Ddx59, Ark2n, Laptm4a, Snai1, Cyhr1, Cstf1, Gm20449, Rhoc, Epha7, Pimreg, Myl6b, Elf3, Hacd3, Cby1, Ubash3b, Zc3h15, Kxd1, Acd, Arhgef17, Nkain1,
Rpusd2, Ccdc92, Myo18a, Arl6ip4, Tedc1, Thada, Zfyve16, Pnpt1, Uba1, Abhd14a, Hint1, Snx1, Ino80e, Rps6ka1, Gm10549, Plxna3, Clcn5, Gfod1, Mrgpra9, Rhoh, Glyr1, Atpaf1, Rpl32, Rnf157, Zfp493,
Gpr63, H2bc3, Smox, Ca13, Trap1, Fam114a1, Tmed5, Gprc5c, Eed, Ralb, Cyb561d2, Wee1, Polr2b, Tapt1, Dpy19l4, Crygn, Vstm2a, Gse1, Fam117b, Scaf11, Knop1, Pdcd5, Rcbtb2, Grcc10, Ephb4,
Lhx3, Slc9a9, Ash1l, Gm5148, Cep85l, Klhdc9, Zbtb5, Tvp23b, Vsir, Slamf9, Me2, Mc5r, Pkd2l2, Gng2, Mak, Akip1, Bcas3, Nsmf, Ubxn11, Cacng3, Msn, Glo1, Sfxn5, Actg1, Milr1,
Taf11, Kcnh1, Fmnl1, Wbp4, Upf3a, Birc2, Ttc39d, Wfdc21, Rhot2, Nsun2, Cdan1, Abra, Rasgrf2, Serac1, Fech, Pdlim1, Hypk, Nrp2, Map6d1, Zfp54, Gfus, Mib2, Sema6a, Kif23, Washc5,
Polh, Eeig2, Tmem216, Cldn10, Ranbp3, Spmap2, Nucleolin, Jakmip1, Dynlt2b, Slc13a5, Abcf2, Anks1, Lin28a, Scaf1, Dmtf1, Zic3, Tmem218, Fam149b, Tspan11, Hacd2, Evi2b, Maf, Gga3, Snx32, Uqcc5,
Sf3a3, Timmdc1, Mrps14, Glmn, Eif3e, Bola3, Nkapl, Sgpp1, Elac2, Atp8b2, H2ac6, H2bc7, Islr2, Snrnp25, Ccdc126, Negr1, Neurl1b, Mamstr, Cox11, Rtn4, Zkscan1, Zbed6, Scoc, Pias2, Nr6a1,
Ndufs2, Sypl1, Grb2, Got2, Samsn1, Evc2, Arrdc1, Rpl3, Cnot1, Mageh1, Pabpc1l, Ccdc90b, Chtf18, Traj49, Tubb3, Slc6a6, Cldnd1, Astl, Pelp1, Farp1, Bscl2, Tigd3, Adam19, Tmem230, Iqch,
Mx1, C1s1, Cpsf2, Rab10, Meltf, Tssc4, Sbk2, Pabir2, Hexim1, Porcn, Rplp1, Trav14d-3-dv8, Myadml2, Ublcp1, Cdip1, Gm5113, Reep3, Rragc, Anln, Atraid, Hira, Dipk1b, Sirpa, Akr1a1, Wdr83os,
Pde4d, Otud5, Tbk1, Ccnc, Itpripl1, Slc45a3, Adrb2, Dlg3, Rbm20, Hnrnpk, Cyba, Sh2d5, Zfp763, Gtf2h3, Anks6, Dolk, Mtln, Lrrc57, Ppm1k, Fbxw10, Rpl28, Rbm12b2, Asph, Pkp3, Ifi47,
Tpd52l1, Nicn1, Gemin4, Dennd10, Itga5, Tor1a, Sall3, Crip2, Acat1, Crebzf, Zfp598, Zfp65, Lnpk, Unk, Stk40, Mtpap, Prex2, Ascc1, Brwd3, Cdo1, Scn3b, Apba1, Lurap1, Asb8, Ldhd,
Prss30, Utp18, Lipa, Ccnl1, Commd10, Casz1, Ubr4, Celsr2, Phb1, Chuk, Mbp, Gramd1c, Kmt5c, Scara3, Rbm28, Ccn2, Etv4, Trim14, Pcdh10, Izumo1r, Abhd16a, Tigit, Trim80, Tcfl5, Eid2b,
Max, Armc7, Ddx31, Lck, Saal1, Ndufa1, Fbxo33, Mllt6, Pmepa1, Wdr46, Bsg, Emc2, Gbp7, Tbcel, Eef1akmt1, Mospd2, Trim47, Gpr39, Mafa, B4galt4, Zfp1007, Crnkl1, Farsb, Sema7a, Thra,
Zfp358, Thnsl1, Rhd, Pla2g7, Vps35, Oasl1, Marchf3, Elavl1, Tmem127, Gm826, Otop2, Usp37, Dpysl5, 4933424G06Rik, A730071L15Rik, Cux1, Med11, Plk4, Snhg16, Cox4i1, Pck2, Retsat, Pstpip1, Arhgef11, Ncoa7,
Micu2, Slamf8, Dnajc15, Pnrc2, Bivm, Rab3a, E2f7, Pprc1, Pds5b, Anapc7, Alox12e, Klhl11, Kif11, Chd6, Ccdc38, Zfp740, Clk1, Cyb5b, Mphosph8, Baalc, Abhd15, Mtmr1, Atp5pd, Fbxo38, Hps3,
Smim20, Cerkl, Rgs16, Slc31a1, Fancd2os, Rdh12, Ckap2, Churc1, Ikzf5, Nrep, Kcnq3, Trav6-7-dv9, Trim63, Ets2, Tnrc18, Alyref2, Fhl4, Enah, Ebf4, Cisd3, Arrdc3, Sema3d, Med15, Bicdl1, Pcmt1,
Klf11, Cenpv, Poglut2, Spats1, Plin2, Gabarapl1, Gdi2, Gbp4, Abhd17c, Zfp354c, Gbp9, Lhx1, Hif1an, Rap1b, Edar, Upb1, Ddx56, Zim1, Baiap2l1, Eftud2, Ust, Jam3, Sdf2l1, Qtman, Cfap52,
Nf2, Nsl1, H60b, Nrg4, Msl3l2, Cnnm2, Psmc4, Osbpl3, Slc25a17, Endog, Pmm2, Igsf11, Gjb3, Slc18a2, Sppl3, Mapkapk2, Clcn6, Eif4e3, Uvssa, Trav6n-6, Tomm5, Eef1g, Lgals8, Lrpap1, Tmem160

Transcription factor: Chd4 (chromodomain helicase DNA binding protein 4)
